Cell type: Red blood cell (erythrocyte), Brain
Species: Mus musculus
Database: CellMarker 2.0
Cell Ontology: CL:0000232
Papers: Benchmarking atlas-level data integration in single-cell genomics. Nature methods 2021 (PMID 34949812)
Tissue: Brain
Condition: normal

Marker genes (7):
- Epor (erythropoietin receptor): experiment (PMID 34949812)
- Klf1 (Kruppel-like transcription factor 1 (erythroid)): experiment (PMID 34949812)
- Gata1 (GATA binding protein 1): experiment (PMID 34949812)
- Exoc6 (exocyst complex component 6): experiment (PMID 34949812)
- Hba-a1 (hemoglobin alpha, adult chain 1): experiment (PMID 34949812)
- Gypa (glycophorin A): experiment (PMID 34949812)
- Tfrc (transferrin receptor): experiment (PMID 34949812)
